Organism: Homo sapiens
Source: Enrichr library BioPlex 2017
Set type: proteins that physically interact with the named protein or belong to its complex
Resource: http://bioplex.hms.harvard.edu/

Genes (11):
DOK4, ZNF669, TRMT2A, ZNF562, ZNF816, ZNF764, ZNF214, ZNF785, ZNF550, ZNF211, ZNF324B

Set: SMARCAD1
